Drug targets in DrugBank (Homo sapiens), drug, status and target genes

3-{[4-([amino(imino)methyl]aminosulfonyl)anilino]methylene}-2-oxo-2,3-dihydro-1H-indole (experimental): CDK2
4-((3r,4s,5r)-4-Amino-3,5-Dihydroxy-Hex-1-Ynyl)-5-Fluoro-3-[1-(3-Methoxy-1h-Pyrrol-2-Yl)-Meth-(Z)-Ylidene]-1,3-Dihydro-Indol-2-One (experimental): CDK2
4-(2,5-Dichloro-Thiophen-3-Yl)-Pyrimidin-2-Ylamine (experimental): CDK2
4-(5-Bromo-2-Oxo-2h-Indol-3-Ylazo)-Benzenesulfonamide (experimental): CDK2
4-(acetylamino)-N-(4-fluorophenyl)-1H-pyrazole-3-carboxamide (experimental): CDK2
4-({5-[(4-AMINOCYCLOHEXYL)AMINO][1,2,4]TRIAZOLO[1,5-A]PYRIMIDIN-7-YL}AMINO)BENZENESULFONAMIDE (experimental): CDK2
4-[(4-Imidazo[1,2-a]Pyridin-3-Ylpyrimidin-2-Yl)Amino]Benzenesulfonamide (experimental): CDK2
4-[(5-ISOPROPYL-1,3-THIAZOL-2-YL)AMINO]BENZENESULFONAMIDE (experimental): CDK2
4-[(6-Amino-4-Pyrimidinyl)Amino]Benzenesulfonamide (experimental): CDK2
4-[(6-chloropyrazin-2-yl)amino]benzenesulfonamide (experimental): CDK2
4-[4-(4-Methyl-2-Methylamino-Thiazol-5-Yl)-Pyrimidin-2-Ylamino]-Phenol (experimental): CDK2
4-[5-(Trans-4-Aminocyclohexylamino)-3-Isopropylpyrazolo[1,5-a]Pyrimidin-7-Ylamino]-N,N-Dimethylbenzenesulfonamide (experimental): CDK2
4-{5-[(1Z)-1-(2-IMINO-4-OXO-1,3-THIAZOLIDIN-5-YLIDENE)ETHYL]-2-FURYL}BENZENESULFONAMIDE (experimental): CDK2
4-{5-[(Z)-(2,4-DIOXO-1,3-THIAZOLIDIN-5-YLIDENE)METHYL]FURAN-2-YL}BENZENESULFONAMIDE (experimental): CDK2
4-{[(2,6-difluorophenyl)carbonyl]amino}-N-[(3S)-piperidin-3-yl]-1H-pyrazole-3-carboxamide (experimental): CDK2
4-{[(2-Oxo-1,2-dihydro-3H-indol-3-ylidene)methyl]amino}-N-(1,3-thiazol-2-yl)benzenesulfonamide (experimental): CDK2
4-{[4-(1-CYCLOPROPYL-2-METHYL-1H-IMIDAZOL-5-YL)PYRIMIDIN-2-YL]AMINO}-N-METHYLBENZENESULFONAMIDE (experimental): CDK2
4-{[5-(CYCLOHEXYLAMINO)[1,2,4]TRIAZOLO[1,5-A]PYRIMIDIN-7-YL]AMINO}BENZENESULFONAMIDE (experimental): CDK2
4-{[5-(CYCLOHEXYLMETHOXY)[1,2,4]TRIAZOLO[1,5-A]PYRIMIDIN-7-YL]AMINO}BENZENESULFONAMIDE (experimental): CDK2
5-(2,3-dichlorophenyl)-N-(pyridin-4-ylmethyl)-3-thiocyanatopyrazolo[1,5-a]pyrimidin-7-amine (experimental): CDK2
5-(2,3-dichlorophenyl)-N-(pyridin-4-ylmethyl)pyrazolo[1,5-a]pyrimidin-7-amine (experimental): CDK2
5-(2-fluorophenyl)-N-(pyridin-4-ylmethyl)pyrazolo[1,5-a]pyrimidin-7-amine (experimental): CDK2
5-Bromoindirubin (experimental): CDK2
5-[(2-AMINOETHYL)AMINO]-6-FLUORO-3-(1H-PYRROL-2-YL)BENZO[CD]INDOL-2(1H)-ONE (experimental): CDK2
5-[(4-AMINOCYCLOHEXYL)AMINO]-7-(PROPAN-2-YLAMINO)PYRAZOLO[1,5-A]PYRIMIDINE-3-CARBONITRILE (experimental): CDK2
5-chloro-7-[(1-methylethyl)amino]pyrazolo[1,5-a]pyrimidine-3-carbonitrile (experimental): CDK2
5-hydroxynaphthalene-1-sulfonamide (experimental): CDK2
6-(2-fluorophenyl)-N-(pyridin-3-ylmethyl)imidazo[1,2-a]pyrazin-8-amine (experimental): CDK2
6-(3,4-DIHYDROXYBENZYL)-3-ETHYL-1-(2,4,6-TRICHLOROPHENYL)-1H-PYRAZOLO[3,4-D]PYRIMIDIN-4(5H)-ONE (experimental): CDK2
6-(3-AMINOPHENYL)-N-(TERT-BUTYL)-2-(TRIFLUOROMETHYL)QUINAZOLIN-4-AMINE (experimental): CDK2
6-(CYCLOHEXYLMETHOXY)-8-ISOPROPYL-9H-PURIN-2-AMINE (experimental): CDK2
6-BROMO-13-THIA-2,4,8,12,19-PENTAAZATRICYCLO[12.3.1.1~3,7~]NONADECA-1(18),3(19),4,6,14,16-HEXAENE 13,13-DIOXIDE (experimental): CDK2
6-CYCLOHEXYLMETHYLOXY-5-NITROSO-PYRIMIDINE-2,4-DIAMINE (experimental): CDK2
CAN-508 (experimental): CDK2
Lysine Nz-Carboxylic Acid (experimental): CDK2
Milciclib Maleate (status not stated): CDK2
N'-(Pyrrolidino[2,1-B]Isoindolin-4-On-8-Yl)-N-(Pyridin-2-Yl)Urea (experimental): CDK2
N'-[4-(2,4-Dimethyl-1,3-thiazol-5-yl)-2-pyrimidinyl]-N-hydroxyimidoformamide (experimental): CDK2
N(6)-dimethylallyladenine (experimental): CDK2
N-((2-aminopyrimidin-5-yl)methyl)-5-(2,6-difluorophenyl)-3-ethylpyrazolo[1,5-a]pyrimidin-7-amine (experimental): CDK2
